Pathway: Teniposide Metabolism Pathway
Species: Mus musculus
Database: SMPDB, Enrichment Map gene sets
Identifier: SMP0000602
Note: members projected from human orthologs

Genes (3):
- Top2a (topoisomerase (DNA) II alpha)
- Mpo (myeloperoxidase)
- Cyp3a16 (cytochrome P450, family 3, subfamily a, polypeptide 16)
